Set: Mini-chromosome maintenance, DNA-dependent ATPase
Species: Homo sapiens
Database: Harmonizome dataset InterPro Predicted Protein Domain Annotations
Link: https://www.ebi.ac.uk/interpro/entry/IPR001208
Set type: protein domain
Association: protein-protein domain associations by sequence similarity to domain signatures
Measurement: association by computational motif search

Genes (9):
MCM2, MCM3, MCM4, MCM5, MCM6, MCM7, MCM8, MCM9, MCMDC2
